Relations of Homo sapiens TEX28P1 in curated interaction databases, through Pathway Commons

TEX28P1 interacts with BLTP2 (IntAct/BioGRID) [PMID 28514442, 33961781]; BNIP1 (IntAct/BioGRID) [PMID 28514442, 33961781]; CDR2 (IntAct/BioGRID) [PMID 32296183]; ENTREP3 (IntAct/BioGRID) [PMID 28514442, 33961781]; EPS8 (IntAct/BioGRID/HPRD) [PMID 16189514]; FBXO28 (IntAct/BioGRID) [PMID 28514442, 33961781]; GRAMD1A (IntAct/BioGRID) [PMID 28514442]; KIF14 (IntAct/BioGRID) [PMID 28514442, 33961781]; KRT27 (IntAct/BioGRID) [PMID 32296183]; KRT31 (IntAct/BioGRID) [PMID 32296183]; NBAS (IntAct/BioGRID) [PMID 28514442, 33961781]; PDE3B (IntAct/BioGRID) [PMID 28514442, 33961781]; POM121 (IntAct/BioGRID) [PMID 28514442, 33961781]; POM121C (BioGRID) [PMID 28514442, 33961781]; RTF2 (IntAct/BioGRID) [PMID 28514442, 33961781]; SARAF (IntAct/BioGRID) [PMID 28514442, 33961781]; SELENOT (IntAct/BioGRID) [PMID 28514442, 33961781]; SMPD2 (IntAct/BioGRID) [PMID 28514442, 33961781]; SNX5 (IntAct/BioGRID) [PMID 28514442, 33961781]; SNX6 (BioGRID) [PMID 33961781]; SPAST (BioGRID) [PMID 33961781]; STX18 (IntAct/BioGRID) [PMID 28514442, 33961781]; THEM6 (BioGRID) [PMID 33961781]; TMCC1 (IntAct/BioGRID) [PMID 28514442, 33961781]; TMCC2 (IntAct/BioGRID) [PMID 28514442, 33961781].
TEX28P1 interacts with TMCC3 (IntAct/BioGRID) [PMID 28514442, 32296183, 33961781]; TMEM201 (IntAct/BioGRID) [PMID 28514442, 33961781]; TRIM13 (IntAct/BioGRID) [PMID 28514442, 33961781]; TRPM7 (IntAct/BioGRID) [PMID 28514442, 33961781]; UPK3BL1 (IntAct/BioGRID) [PMID 28514442, 33961781]; ZNF655 (IntAct/BioGRID) [PMID 32296183]; ZNF770 (BioGRID) [PMID 33961781]; ZNF865 (IntAct/BioGRID) [PMID 28514442, 33961781].